Organism: Rattus norvegicus
Source: MSigDB C2, Enrichment Map gene sets
Note: members projected from human orthologs

Genes (7):
- Cdk5 (cyclin-dependent kinase 5)
- Cdk5r1 (cyclin-dependent kinase 5 regulatory subunit 1)
- Dab1 (DAB adaptor protein 1)
- Fyn (FYN proto-oncogene, Src family tyrosine kinase)
- Lrp8 (LDL receptor related protein 8)
- Reln (reelin)
- Vldlr (very low density lipoprotein receptor)

Pathway: BIOCARTA_REELIN_PATHWAY
